# TFAP2A (transcription factor AP-2 alpha)

Organism: Homo sapiens
Source: ChEA3 tissue library, breast
Content: genes co-expressed with the factor in samples of this tissue

Co-expressed genes (300):
IRX5, EFHD1, TRIM3, PGAP2, IRX3, CNKSR1, SPINT1, CASZ1, ARHGAP8, CAMSAP3, IKBKB, DVL3, SERINC2, HOXC10, EPS8L1, MBD6, MST1R, MUC1, BCAM, AUTS2, ZBTB7B, PLXNB1, SRRM2, IGSF8, ENTPD2,
NHSL3, ATP6V0C, RTKN, TMEM254, RGL2, TP53I11, KDM4B, PRR36, HMG20B, SLC35E2B, PROM2, CELSR1, FAAH, ARHGAP32, AGAP6, CCNL2, GABBR1, CTNND1, PIGQ, CLK2, MT-ND4, HSF4, ENTPD6, IGSF9, TBX3,
KIAA1217, CNOT12, ELMO3, AC005077.14, PICK1, CTXN1, ZNF692, TRPV6, THBS3, GALNT6, NECTIN4, MAST2, TCEA3, SYNGAP1, INPP5J, ESPN, SEMA3F, PILRB, CRELD1, HID1, ZMIZ2, NFIC, PPP1R13L, IRF2BP2, MATCAP1,
RP11-5A19.5, ARHGEF37, THNSL2, C6orf132, TMEM132A, SLC22A23, BICDL2, RP11-2C24.9, DDR1, IL17RE, KIAA0040, PLEKHA6, USP21, NIT1, RHPN1, FAM222B, HGSNAT, ZNF385A, SLC7A8, ROGDI, MTERF2, AFF3, FBXO46, CADM4, KCTD1,
TMEM184A, PTMS, KIFC2, SYVN1, AHSA2P, RBCK1, DNALI1, AP1G2, CBLC, SGSM3, KDF1, TLE5, RFNG, NRBP2, LIMK2, TMEM8B, B4GALNT3, MARCKSL1, AC093838.4, GTF2IP1, CACNB3, TMEM25, AGAP5, CSAD, LDLRAD3,
ECHDC2, WBP1, HPN, TMC4, LZTR1, C20orf96, CHKB-CPT1B, BHLHE40, TMEM268, FAM110A, NAXD, MT-CYB, SCAMP4, NR2F6, ANO1, RP11-231C14.4, IP6K2, DCAF8, ST14, NPIPB3, PHF12, ZNF552, ARFIP2, KIAA0319L, CPT1B,
TRPM4, PAQR6, BAIAP2L1, NPIPP1, MAPK13, PRSS8, NPIPA1, SYNGR1, INTS3, ZNF827, ZFP36L1, TMEM125, ARRDC1, JUP, AZGP1, TNK2, PCED1A, RORC, VWA1, EFNA3, KIF12, CFAP44, RCOR3, VANGL2, METTL25B,
ADCY6, STK36, ARHGAP33, PLXNB2, CREB3L4, ZNF467, NPIPB5, ARSA, FBRSL1, REEP6, PPIL2, CERS4, ARVCF, PPOX, LUC7L3, RERE, RUSC1, GATA3, PPP1R10, TMEM79, APBB3, TMEM198B, TNFSF13, SOX12, PPDPF,
SLC44A4, RAB25, GOLGA2P5, HSBP1L1, PHKA2, CKMT1A, EPS8L2, DHX58, MTCL2, BBS1, CTAGE4, C1orf159, ARHGEF38, MT-CO1, GGT6, B4GALNT4, LRRC75B, SSH3, ERBB3, TMEM63C, DUS1L, STAT6, CKMT1B, MLPH, KHDC4,
CCDC24, PTOV1, LARGE2, AKAP8L, SMPDL3B, MARK4, NECAB3, LMTK3, ANO8, PLEKHH3, PCGF3, PBX1, IRF6, ATP6V1C2, PTK6, PIDD1, ZNF577, FBRS, PYGO2, CRIP2, PHC1, SLC25A29, AC110615.1, KCNC3, TRABD,
GRINA, PTPN23, KCNK6, RHBDF1, SOX4, USP54, NUPR1, AGAP4, EMC10, TBC1D3L, SLC22A17, CD46, NPDC1, ABCB8, ZC3H3, TGFB3, CISH, SLC49A3, PRSS22, ENGASE, CAMK2N1, TMEM63B, ATN1, TTLL3, NME3,
KIAA0930, CTD-2046J7.1, ADGRL1, TARBP1, SIPA1L3, FHIP2B, SLC12A7, PPIP5K1, ZBTB7C, RP11-291L22.9, DCXR, DMPK, ZMAT1, MARK2, NBEAL2, ZNF862, ARHGAP27, CCDC40, IL17RC, MT-ND4L, TTC9, MZF1, ENKD1, MT-ND6, CLASRP
